microRNA set: negative regulation of transcription regulatory region DNA binding (GO:2000678)
Species: Homo sapiens
Database: miEAA, GO Annotations indirect mature

microRNAs (240):
hsa-miR-1-3p, hsa-miR-103a-2-5p, hsa-miR-1207-5p, hsa-miR-1229-3p, hsa-miR-122b-3p, hsa-miR-124-3p, hsa-miR-1252-3p, hsa-miR-1252-5p, hsa-miR-1264, hsa-miR-1271-3p, hsa-miR-1277-5p, hsa-miR-128-3p, hsa-miR-133a-3p, hsa-miR-1343-5p, hsa-miR-136-3p, hsa-miR-145-5p, hsa-miR-146a-3p, hsa-miR-148b-3p, hsa-miR-148b-5p, hsa-miR-149-3p, hsa-miR-155-5p, hsa-miR-181a-2-3p, hsa-miR-181a-5p, hsa-miR-181b-5p, hsa-miR-181c-5p,
hsa-miR-181d-5p, hsa-miR-1827, hsa-miR-183-3p, hsa-miR-186-5p, hsa-miR-187-3p, hsa-miR-190a-3p, hsa-miR-197-3p, hsa-miR-200a-5p, hsa-miR-200b-5p, hsa-miR-208a-5p, hsa-miR-208b-5p, hsa-miR-21-3p, hsa-miR-21-5p, hsa-miR-210-3p, hsa-miR-2113, hsa-miR-212-3p, hsa-miR-218-5p, hsa-miR-221-3p, hsa-miR-2277-3p, hsa-miR-24-3p, hsa-miR-25-3p, hsa-miR-27b-5p, hsa-miR-29b-2-5p, hsa-miR-301a-5p, hsa-miR-301b-5p,
hsa-miR-30a-5p, hsa-miR-30b-5p, hsa-miR-30c-5p, hsa-miR-30d-5p, hsa-miR-30e-5p, hsa-miR-3121-5p, hsa-miR-3129-3p, hsa-miR-3133, hsa-miR-3150a-3p, hsa-miR-3151-5p, hsa-miR-3175, hsa-miR-3187-3p, hsa-miR-3195, hsa-miR-32-5p, hsa-miR-320e, hsa-miR-335-5p, hsa-miR-339-5p, hsa-miR-363-3p, hsa-miR-365a-3p, hsa-miR-365b-3p, hsa-miR-3660, hsa-miR-3662, hsa-miR-3664-3p, hsa-miR-367-3p, hsa-miR-3675-3p,
hsa-miR-3686, hsa-miR-3689d, hsa-miR-3691-5p, hsa-miR-3692-3p, hsa-miR-375-3p, hsa-miR-376a-5p, hsa-miR-376b-5p, hsa-miR-376c-5p, hsa-miR-3921, hsa-miR-3925-3p, hsa-miR-3927-5p, hsa-miR-3928-5p, hsa-miR-3929, hsa-miR-3976, hsa-miR-410-3p, hsa-miR-425-3p, hsa-miR-4265, hsa-miR-4267, hsa-miR-4270, hsa-miR-4277, hsa-miR-4279, hsa-miR-4281, hsa-miR-4293, hsa-miR-4296, hsa-miR-4322,
hsa-miR-4325, hsa-miR-4326, hsa-miR-4433a-3p, hsa-miR-4435, hsa-miR-4436b-5p, hsa-miR-4441, hsa-miR-4447, hsa-miR-4452, hsa-miR-4472, hsa-miR-4478, hsa-miR-4502, hsa-miR-4519, hsa-miR-4526, hsa-miR-4528, hsa-miR-4533, hsa-miR-4534, hsa-miR-4540, hsa-miR-455-3p, hsa-miR-455-5p, hsa-miR-4635, hsa-miR-4649-3p, hsa-miR-4653-3p, hsa-miR-4653-5p, hsa-miR-4668-5p, hsa-miR-4691-5p,
hsa-miR-4695-5p, hsa-miR-4698, hsa-miR-4699-3p, hsa-miR-4701-5p, hsa-miR-4703-3p, hsa-miR-4712-5p, hsa-miR-4715-5p, hsa-miR-4722-5p, hsa-miR-4728-5p, hsa-miR-4742-3p, hsa-miR-4747-5p, hsa-miR-4752, hsa-miR-4760-5p, hsa-miR-4762-5p, hsa-miR-4763-3p, hsa-miR-4768-3p, hsa-miR-485-5p, hsa-miR-491-5p, hsa-miR-495-3p, hsa-miR-5010-3p, hsa-miR-5011-5p, hsa-miR-503-3p, hsa-miR-505-3p, hsa-miR-507, hsa-miR-5087,
hsa-miR-510-5p, hsa-miR-512-5p, hsa-miR-515-5p, hsa-miR-5190, hsa-miR-5196-5p, hsa-miR-519e-5p, hsa-miR-539-5p, hsa-miR-548c-3p, hsa-miR-548s, hsa-miR-550a-3-5p, hsa-miR-550a-5p, hsa-miR-550b-2-5p, hsa-miR-555, hsa-miR-557, hsa-miR-5571-5p, hsa-miR-5580-3p, hsa-miR-5583-5p, hsa-miR-5586-5p, hsa-miR-561-3p, hsa-miR-5688, hsa-miR-5690, hsa-miR-5694, hsa-miR-5701, hsa-miR-571, hsa-miR-587,
hsa-miR-588, hsa-miR-590-5p, hsa-miR-591, hsa-miR-600, hsa-miR-6078, hsa-miR-6079, hsa-miR-6081, hsa-miR-615-5p, hsa-miR-629-3p, hsa-miR-645, hsa-miR-6509-3p, hsa-miR-6512-5p, hsa-miR-6514-5p, hsa-miR-6515-3p, hsa-miR-659-3p, hsa-miR-665, hsa-miR-6715a-3p, hsa-miR-6731-5p, hsa-miR-6742-5p, hsa-miR-6754-5p, hsa-miR-6758-5p, hsa-miR-6759-5p, hsa-miR-6763-5p, hsa-miR-6771-5p, hsa-miR-6773-3p,
hsa-miR-6785-5p, hsa-miR-6787-3p, hsa-miR-6792-3p, hsa-miR-6796-5p, hsa-miR-6806-3p, hsa-miR-6808-5p, hsa-miR-6811-3p, hsa-miR-6815-3p, hsa-miR-6825-5p, hsa-miR-6833-5p, hsa-miR-6851-5p, hsa-miR-6856-5p, hsa-miR-6861-5p, hsa-miR-6874-3p, hsa-miR-6879-3p, hsa-miR-6883-5p, hsa-miR-6884-5p, hsa-miR-6893-5p, hsa-miR-6894-5p, hsa-miR-7154-3p, hsa-miR-7160-5p, hsa-miR-765, hsa-miR-766-3p, hsa-miR-766-5p, hsa-miR-770-5p,
hsa-miR-7703, hsa-miR-7844-5p, hsa-miR-7847-3p, hsa-miR-7854-3p, hsa-miR-7977, hsa-miR-8056, hsa-miR-8061, hsa-miR-8064, hsa-miR-8082, hsa-miR-8085, hsa-miR-92a-3p, hsa-miR-92b-3p, hsa-miR-93-3p, hsa-miR-939-5p, hsa-miR-940
